# PMC6431191-pnas.1716314116.sd04.xlsx-Plunkett HBT-AATK AATK

Organism: Homo sapiens
Source: Enrichr library Rummagene kinases
Set type: gene sets mined from supplementary tables of open-access papers
Resource: https://rummagene.com/

Genes (151):
ABLIM3 ADGRE1 ADGRE2 ADGRE5 ADRA1A AGAP1 ALPG ALPI ALPP APOB ARL5B ASB14 ASPH BCAR1 BIRC5 BPTF BTG3 CASP12 CC2D1A CCL22 CD46 CDK20 CDON CEACAM1 CEACAM5
CEACAM6 CEACAM7 CELF4 CENPC CERCAM CGA CGB1 CGB2 CGB3 CGB5 CGB7 CGB8 CHIT1 CHRNA1 CLK1 CNDP2 CNIH4 CPNE4 CREM CSH1 CSH2 CSHL1 CUL4A DHX35 DMBX1
DMRT3 DUSP16 ERG ESR2 ESRRA EYA2 FASTKD1 FHIT FREM2 FSCN2 FSHR GABRG3 GALNT11 GH1 GH2 GPR39 HDAC9 HSF5 KREMEN2 KRTAP5-10 KRTAP5-2 KRTAP5-7 LDB2 LHB LIN9
LMO1 LRRK1 MMP8 MNT MTG2 MYBPH MYH2 MYH4 MYH7 MYH8 MYOM1 NAT1 NAT2 NEB NFATC1 NKX2-1 NPAS3 NPVF OGFR OTP PABPC1 PABPC3 PAPPA PARD3B PARVB
PAX9 PCDHGA1 PDE1B PGLYRP1 PLA2G2C PLA2G4C PMS1 PPP2R1B PSG1 PSG3 PSG4 PSG6 PSG7 PSG8 PSG9 PTGES3 PTPRD RASD2 RET RHOBTB3 RYR3 SCGB1A1 SEMA4C SIX6 SLC23A1
SLC26A3 SLC6A19 SPATA17 SPTA1 STK31 STRN3 SULT1C3 SULT1C4 TGM3 THRAP3 TLE4 TLL2 TRIP11 ULBP1 ULBP2 ULBP3 VRK2 WNT2B WWOX YBX2 ZEB2 ZNF76 ZSCAN5A ZSCAN5B ZSCAN5C
ZSCAN5DP

Study: PMC6431191
